# regulation of hippo signaling

Organism: Gallus gallus
Source: Gene Ontology annotations
Aspect: biological process
Evidence codes: IBA biological aspect of ancestor; IEA electronic annotation

Any process that modulates the frequency, rate or extent of hippo signaling.

Genes annotated directly (8):
- MOB3B (MOB kinase activator 3B): involved in, IEA
- NEK8 (NIMA related kinase 8): involved in, IBA; IEA
- NF2 (neurofibromin 2): involved in, IBA; IEA
- NF2L (neurofibromin 2-like): involved in, IBA
- NUAK2 (NUAK family kinase 2): involved in, IEA
- WWC1 (WW and C2 domain containing 1): involved in, IBA; IEA
- WWC2 (WW and C2 domain containing 2): involved in, IBA
- WWC3 (WWC family member 3): involved in, IBA

Further genes annotated to more specific terms (30):
- ARRDC3 (arrestin domain containing 3)
- CIT (citron rho-interacting serine/threonine kinase)
- CORO7 (coronin 7)
- DLG5 (discs large MAGUK scaffold protein 5)
- FRMD1 (FERM domain containing 1)
- FRMD6 (FERM domain containing 6)
- LIMD1 (LIM domains containing 1)
- LOC107051250 (striatin-4-like)
- LOC414835 (cHz-cadherin)
- MAPK14 (mitogen-activated protein kinase 14)
- MARK3 (microtubule affinity regulating kinase 3)
- MOB4 (MOB family member 4, phocein)
- PPP2CA (protein phosphatase 2 catalytic subunit alpha)
- PPP2CB (protein phosphatase 2 catalytic subunit beta)
- PRPF4B (pre-mRNA processing factor 4B)
- PTPN14 (protein tyrosine phosphatase non-receptor type 14)
- PTPN21 (protein tyrosine phosphatase non-receptor type 21)
- SFN (stratifin)
- SHANK2 (SH3 and multiple ankyrin repeat domains 2)
- SIKE1 (suppressor of IKBKE 1)
- SIRT1 (sirtuin 1)
- SLMAP (sarcolemma associated protein)
- SOX11 (SRY-box 11)
- SRC (SRC proto-oncogene, non-receptor tyrosine kinase)
- STRIP1 (striatin interacting protein 1)
- STRIP2 (striatin interacting protein 2)
- VGLL4 (vestigial like family member 4)
- WTIP (WT1 interacting protein)
- YAP1 (Yes associated protein 1)
- YWHAE (tyrosine 3-monooxygenase/tryptophan 5-monooxygenase activation protein epsilon)

Identifier: GO:0035330
Synonyms: regulation of hippo signaling pathway
Parent terms: is a regulation of intracellular signal transduction
Regulates: regulates hippo signaling
Child terms with annotated genes: negative regulation of hippo signaling (22); positive regulation of hippo signaling (12)
